C21-steroid hormone biosynthetic process
Homo sapiens, Gene Ontology annotations

The chemical reactions and pathways resulting in the formation of C21-steroid hormones, steroid compounds containing 21 carbons which function as hormones.

Identifier: GO:0006700
Synonyms: C21-steroid hormone anabolism; C21-steroid hormone biosynthesis; C21-steroid hormone formation; C21-steroid hormone synthesis
Parent terms: is a C21-steroid hormone metabolic process; is a hormone biosynthetic process; is a steroid hormone biosynthetic process
Child terms with annotated genes: progesterone biosynthetic process (4); aldosterone biosynthetic process (3)
Aspect: biological process
Evidence codes: IBA biological aspect of ancestor; IDA direct assay; IEA electronic annotation; TAS traceable author statement

Genes annotated directly (6):
- CYP11B1 (cytochrome P450 family 11 subfamily B member 1): involved in, IDA PMID:2256920
- TSPO (translocator protein): involved in, TAS; IEA
- STAR (steroidogenic acute regulatory protein): involved in, TAS; IEA
- AKR1B1 (aldo-keto reductase family 1 member B): involved in, TAS
- CYP11A1 (cytochrome P450 family 11 subfamily A member 1): involved in, IDA PMID:11502818; IDA PMID:18182448; IDA PMID:21636783; TAS; 2 more
- CYP11B2 (cytochrome P450 family 11 subfamily B member 2): involved in, IDA PMID:2256920

Further genes annotated to more specific terms (5):
CACNA1H FSHB HSD3B1 LHB SCP2
